# DNA strand elongation involved in DNA replication

Organism: Saccharomyces cerevisiae S288C
Source: Gene Ontology annotations
Aspect: biological process
Evidence codes: IBA biological aspect of ancestor; IEA electronic annotation; IGI genetic interaction; IMP mutant phenotype

The process in which an existing DNA strand is extended by activities including the addition of nucleotides to the 3' end of the strand, complementary to an existing template, as part of DNA replication.

Genes annotated directly (9):
- MCM4 (MCM DNA helicase complex subunit MCM4): involved in, IMP PMID:10834843; IBA; IEA
- MCM10 (Mcm10p): involved in, IGI with MCM7 PMID:10783164; IMP PMID:10783164; IGI with POL31 PMID:11168584; IMP PMID:11168584; 1 more
- MCM7 (DNA replication licensing factor MCM7): involved in, IGI with MCM10 PMID:10783164; IMP PMID:10783164; IMP PMID:10834843; IBA
- TOP2 (DNA topoisomerase 2): involved in, IMP PMID:2549254
- POL31 (DNA-directed DNA polymerase delta subunit POL31): involved in, IBA
- MCM6 (MCM DNA helicase complex subunit MCM6): involved in, IMP PMID:10834843; IEA
- MCM2 (MCM DNA helicase complex subunit MCM2): involved in, IMP PMID:10834843
- MCM3 (MCM DNA helicase complex subunit MCM3): involved in, IMP PMID:10834843; IBA
- TOP1 (DNA topoisomerase 1): involved in, IMP PMID:2549254

Genes annotated directly: involved in, IEA (6):
- RFC1 (replication factor C subunit 1)
- RFC5 (replication factor C subunit 5)
- RFC3 (replication factor C subunit 3)
- MGS1 (ssDNA-dependent ATPase MGS1)
- RFC4 (replication factor C subunit 4)
- RFC2 (replication factor C subunit 2)

Further genes annotated to more specific terms (11):
UBP10, DPB3, POL30, MPH1, POL2, DNA2, PSF1, POL32, DPB4, POL1, CDC9

Identifier: GO:0006271
Synonyms: DNA replication elongation
Parent terms: is a DNA strand elongation; part of DNA-templated DNA replication
Child terms with annotated genes: leading strand elongation (12); lagging strand elongation (9); DNA strand elongation involved in cell cycle DNA replication (1)
